Organism: Mus musculus
Source: Gene Ontology annotations
Aspect: cellular component
Evidence codes: IEA electronic annotation; ISO sequence orthology

Genes annotated directly (3):
- Pdia3 (protein disulfide isomerase associated 3): part of, ISO
- Tap1 (transporter 1, ATP-binding cassette, sub-family B (MDR/TAP)): part of, ISO; IEA
- Tap2 (transporter 2, ATP-binding cassette, sub-family B (MDR/TAP)): part of, IEA; ISO

GO term: TAP complex
A heterodimer composed of the subunits TAP1 and TAP2 (transporter associated with antigen presentation). Functions in the transport of antigenic peptides from the cytosol to the lumen of the endoplasmic reticulum.
Identifier: GO:0042825
Synonyms: transporter associated with antigen presentation
Parent terms: is a membrane protein complex; is a endoplasmic reticulum protein-containing complex; part of MHC class I peptide loading complex
